negative regulation of axon regeneration
Gallus gallus, Gene Ontology annotations

Any process that stops, prevents, or reduces the frequency, rate or extent of axon regeneration.

Identifier: GO:0048681
Synonyms: down regulation of axon regeneration; down-regulation of axon regeneration; downregulation of axon regeneration
Parent terms: is a negative regulation of response to external stimulus; is a regulation of axon regeneration; is a negative regulation of neuron projection regeneration; is a negative regulation of response to wounding
Regulates: negatively regulates axon regeneration
Aspect: biological process
Evidence codes: IEA electronic annotation; ISS sequence or structural similarity

Genes annotated directly (4):
- EPHA4 (EPH receptor A4): involved in, IEA
- FIGNL2 (fidgetin like 2): involved in, IEA
- INPP5F (inositol polyphosphate-5-phosphatase F): involved in, IEA
- PTPRS (protein tyrosine phosphatase, receptor type S): involved in, IEA; ISS
